stereocilia tip-link density
Homo sapiens, Gene Ontology annotations

An electron-dense plaque at either end of a stereocilia tip link that provides the anchor in the stereocilia membrane.

Identifier: GO:1990427
Parent terms: is a cellular anatomical structure; part of stereocilia tip link; part of cell projection
Aspect: cellular component
Evidence codes: IEA electronic annotation

Genes annotated directly (1):
- DIAPH3 (diaphanous related formin 3): is active in, IEA
